resistance to chemicals: increased (D-lysine)
Candida albicans SC5314, Candida Genome Database phenotype annotations

Parent terms: is a resistance to chemicals: increased

Genes whose perturbation gives this phenotype (1):
- CSH3 (Csh3p): null, homozygous diploid, classical genetics, high concentrations PMID:14756779; null, heterozygous diploid, classical genetics PMID:14756779
